GO term: dolichyl monophosphate biosynthetic process
Species: Bos taurus
Database: Gene Ontology annotations
Description: The chemical reactions and pathways resulting in the formation of dolichyl monophosphate, a phosphorylated dolichol derivative.
Identifier: GO:0043048
Synonyms: dolichyl monophosphate anabolism; dolichyl monophosphate biosynthesis; dolichyl monophosphate formation; dolichyl monophosphate synthesis
Parent terms: is a phospholipid biosynthetic process
Aspect: biological process
Evidence codes: IBA biological aspect of ancestor; IEA electronic annotation; ISS sequence or structural similarity

Genes annotated directly (6):
- DOLK (dolichol kinase): involved in, ISS; IBA; IEA
- DPM1 (dolichyl-phosphate mannosyltransferase subunit 1, catalytic): involved in, IEA
- DPM2 (dolichyl-phosphate mannosyltransferase subunit 2, regulatory): involved in, IEA
- DPM3 (dolichyl-phosphate mannosyltransferase subunit 3, regulatory): involved in, IEA
- NUS1 (NUS1 dehydrodolichyl diphosphate synthase subunit): involved in, IEA; IBA
- SRD5A3 (steroid 5 alpha-reductase 3): involved in, IEA; IBA
